Organism: Homo sapiens
Source: Enrichr library BioPlex 2017
Set type: proteins that physically interact with the named protein or belong to its complex
Resource: http://bioplex.hms.harvard.edu/

Genes (48):
- HAUS7 (HAUS augmin like complex subunit 7)
- USP54 (ubiquitin specific peptidase 54)
- TSC22D3 (TSC22 domain family member 3)
- N4BP2L2 (NEDD4 binding protein 2 like 2)
- ANAPC1 (anaphase promoting complex subunit 1)
- APC (APC regulator of Wnt signaling pathway)
- SEC23IP (SEC23 interacting protein)
- YTHDF1 (YTH N6-methyladenosine RNA binding protein F1)
- DIS3L (DIS3 like exosome 3'-5' exoribonuclease)
- TTC38 (tetratricopeptide repeat domain 38)
- MEIOC (meiosis specific with coiled-coil domain)
- CARM1 (coactivator associated arginine methyltransferase 1)
- DRC8 (dynein regulatory complex subunit 8)
- MCM3AP (minichromosome maintenance complex component 3 associated protein)
- CCDC85C (coiled-coil domain containing 85C)
- H2AC20 (H2A clustered histone 20)
- ANGEL1 (angel homolog 1)
- RNF31 (ring finger protein 31)
- ANAPC5 (anaphase promoting complex subunit 5)
- LZTS2 (leucine zipper tumor suppressor 2)
- NME7 (NME/NM23 family member 7)
- WDR59 (WD repeat domain 59)
- PASK (PAS domain containing serine/threonine kinase)
- PEX5 (peroxisomal biogenesis factor 5)
- SAV1 (salvador family WW domain containing protein 1)
- JMJD4 (jumonji domain containing 4)
- TUBGCP6 (tubulin gamma complex component 6)
- OTUD4 (OTU deubiquitinase 4)
- FBLN5 (fibulin 5)
- PJA1 (praja ring finger ubiquitin ligase 1)
- PPP6R1 (protein phosphatase 6 regulatory subunit 1)
- AJUBA (ajuba LIM protein)
- AMER1 (APC membrane recruitment protein 1)
- AHR (aryl hydrocarbon receptor)
- TARS3 (threonyl-tRNA synthetase 3)
- PRMT7 (protein arginine methyltransferase 7)
- KDM5C (lysine demethylase 5C)
- TUBA4A (tubulin alpha 4a)
- APAF1 (apoptotic peptidase activating factor 1)
- GPRASP2 (G protein-coupled receptor associated sorting protein 2)
- WRAP53 (WD repeat containing antisense to TP53)
- STIL (STIL centriolar assembly protein)
- PPP1R9A (protein phosphatase 1 regulatory subunit 9A)
- TCF25 (TCF25 ribosome quality control complex subunit)
- PRKAR2B (protein kinase cAMP-dependent type II regulatory subunit beta)
- PJA2 (praja ring finger ubiquitin ligase 2)
- DICER1 (dicer 1, ribonuclease III)
- KIAA0232 (KIAA0232)

Gene set: KIAA1683
